# ribitol beta-1,4-xylosyltransferase activity

Organism: Homo sapiens
Source: Gene Ontology annotations
Aspect: molecular function
Evidence codes: IBA biological aspect of ancestor; IDA direct assay; IEA electronic annotation; TAS traceable author statement

Catalysis of the reaction: UDP-D-xylose + D-ribitol 5-phosphate-R = UDP + beta1,4-xylosyl-D-ribitol 5-phosphate-R.

Genes annotated directly (1):
- RXYLT1 (ribitol xylosyltransferase 1): enables, TAS PMID:27130732; IDA PMID:27733679; IDA PMID:29477842; TAS; 2 more

Complexes and other annotated entities (1):
- Fukutin-FKRP-TMEM5 multienzyme complex: enables, IDA PMID:29477842

Identifier: GO:0120053
Parent terms: is a UDP-xylosyltransferase activity
